# MEG-01

Organism: Homo sapiens
Source: Harmonizome dataset COSMIC Cell Line Gene CNV Profiles
Set type: cell line
Association: gene-cell line associations by copy number variation of gene across cell lines
Measurement: copy number variation by microarray

High copy number (270):
PLPP7, RIPPLY3, SIM2, DSCR9, EVA1C, LINC00160, LOC100506403, SYNJ1, CLIC6, DSCR10, URB1, PAXBP1, VPS26C, DSCR8, TCP10L, LINC00159, LOC100133286, DSCR4, MRAP, SNORD62A, PAXBP1-AS1, POMT1, CBR3, HLCS, KCNJ6,
URB1-DT, KCNJ15, CFAP298, DOP1B, EPCIP-AS1, PRRC2B, HUNK, MIS18A, PIGP, CBR3-AS1, TTC3, FAM78A, RCAN1, NUP214, ZMYM6, LYZL2, MTPAP, FSIP2, ZSWIM2, MAP3K8, JCAD, LYZL1, BAMBI, WAC, PTCHD3P1,
LINC00837, MIR5586, WAC-AS1, TIGD5, MAFA, RHPN1, EEF1D, ZC3H3, GFUS, PYCR3, GSDMD, RHPN1-AS1, MROH6, TOP1MT, GLI4, ZNF696, GML, ZNF623, ZFP41, GPIHBP1, CYP11B1, LY6E-DT, MROH5, LY6S-AS1, CDC42P3,
PTP4A3, LY6E, LY6H, GPR20, SLC45A4, CHRAC1, DENND3, AGO2, KCNK9, TRAPPC9, PTK2, COL22A1, MIR30D, FAM135B, MIR30B, KHDRBS3, ST3GAL1, LOC286094, ZFAT-AS1, ZFAT, HHLA1, COLEC10, OC90, EFR3A, MAL2,
TNFRSF11B, SAMD12-AS1, ENPP2, CCN3, MIR5194, ASAP1-IT1, ASAP1, CYRIB, ADCY8, GSDMC, SAMD12, ZNF572, SQLE, WASHC5, NSMCE2, TRIB1, CCDC26, LINC00861, SNORA25, LRATD2, LIPI, RBM11, RUNX1, DSCAM-AS1, DSCAM-IT1,
MIR4760, RUNX1-IT1, ETS2, SH3BGR, KRTAP24-1, KRTAP27-1, LINC00114, CLDN8, KRTAP23-1, IGSF5, ERG, KRTAP25-1, GRIK1-AS1, CLDN14, LINC00307, B3GALT5, B3GALT5-AS1, CLDN17, KRTAP26-1, KRTAP13-2, MIR4327, PCP4, LINC01549, CXADR, ABCC13,
MIRLET7C, BTG3, C21orf91-OT1, C21orf91, LINC03147, ANKRD20A11P, MIR99A, HSPA13, MIR125B2, PPP2R3B, CD99, LINC00685, AKAP17A, P2RY8, MIR3690, CD99P1, CRLF2, PLCXD1, ASMTL-AS1, SLC25A6, GTPBP6, DHRSX, CSF2RA, IL3RA, ASMTL,
LINC00102, SHOX, ZBED1, ASMT, NCAM2, GRIK1, LINC00308, APP, DYRK1A, LINC00317, BACH1, LINC00320, D21S2088E, GRIK1-AS2, RNU6-67P, USP25, WLS, PTGER3, DNAI4, GADD45A, LINC00314, ZRANB2, GNG12-AS1, SERBP1, IL12RB2,
MIER1, SLC35D1, LINC00189, ZRANB2-AS1, MIR186, DEPDC1, GNG12, MIR1262, IL23R, MAP3K7CL, C1orf141, RPE65, DIRAS3, CCT8, LINC00113, NRIP1, LOC388813, SAMSN1-AS1, SAMSN1, CHODL, TMPRSS15, USP16, LRRC7, RWDD2B, SRSF11,
TMEM35B, ZRANB2-DT, HEMK2, ANKRD13C-DT, ANKRD13C, PIN1P1, LRRC40, SNORA62, CYYR1, LOC653160, LINC00161, ITGAV, ZC3H15, FAM171B, LTN1, SNORD74, MIR604, MIR938, SVIL, PCAT1, CYP11B2, MIR1206, MIR1205, MIR1208, MIR1207,
LINC02912, CCAT1, NDRG1, POU5F1B, SLA, CCN4, HPYR1, DNAAF11, PHF20L1, TMEM71, TG, KCNQ3, IGHG1, IGHE, IGHD, ADAM6, FAM30A, LINC00226, MIR1204, PVT1

Low copy number (10):
G3BP1, EBLN2, PPP4R2, DLEU2, UGT2B28, DLEU1, PSG4, HCG4B, LOC284344, BTNL3
